# negative regulation of glycogen catabolic process

Organism: Rattus norvegicus
Source: Gene Ontology annotations
Aspect: biological process
Evidence codes: IEA electronic annotation; ISO sequence orthology

Any process that stops, prevents, or reduces the frequency, rate or extent of the chemical reactions and pathways resulting in the breakdown of glycogen.

Genes annotated directly (3):
- Adra1b (adrenoceptor alpha 1B): acts upstream of or within, ISO
- Ins2 (insulin 2): involved in, ISO
- Ppp1r3b (protein phosphatase 1, regulatory subunit 3B): involved in, IEA; ISO

Identifier: GO:0045818
Synonyms: down regulation of glycogen catabolic process; down-regulation of glycogen catabolic process; downregulation of glycogen catabolic process; negative regulation of glycogen breakdown; negative regulation of glycogen catabolism; negative regulation of glycogen degradation
Parent terms: is a regulation of glycogen catabolic process; is a negative regulation of catabolic process; is a negative regulation of glycogen metabolic process
Regulates: negatively regulates glycogen catabolic process
